# Photoreceptor outer segment

Organism: Homo sapiens
Source: Enrichr library Jensen COMPARTMENTS
Set type: proteins located in a subcellular compartment
Resource: http://compartments.jensenlab.org/

Genes (71):
- ABCA4 (ATP binding cassette subfamily A member 4)
- ARR3 (arrestin 3)
- ATP8A2 (ATPase phospholipid transporting 8A2)
- BBS4 (Bardet-Biedl syndrome 4)
- BBS7 (Bardet-Biedl syndrome 7)
- CACNA1F (calcium voltage-gated channel subunit alpha1 F)
- CDHR1 (cadherin related family member 1)
- CIB2 (calcium and integrin binding family member 2)
- CNGA1 (cyclic nucleotide gated channel subunit alpha 1)
- CNGA3 (cyclic nucleotide gated channel subunit alpha 3)
- CNGB1 (cyclic nucleotide gated channel subunit beta 1)
- CNGB3 (cyclic nucleotide gated channel subunit beta 3)
- DHRS3 (dehydrogenase/reductase 3)
- GNA11 (G protein subunit alpha 11)
- GNAQ (G protein subunit alpha q)
- GNAT1 (G protein subunit alpha transducin 1)
- GNAT2 (G protein subunit alpha transducin 2)
- GNB1 (G protein subunit beta 1)
- GNB5 (G protein subunit beta 5)
- GNGT1 (G protein subunit gamma transducin 1)
- GRK1 (G protein-coupled receptor kinase 1)
- GRK4 (G protein-coupled receptor kinase 4)
- GRK7 (G protein-coupled receptor kinase 7)
- GUCA1A (guanylate cyclase activator 1A)
- GUCA1B (guanylate cyclase activator 1B)
- GUCA1C (guanylate cyclase activator 1C)
- GUCA2B (guanylate cyclase activator 2B)
- GUCY2D (guanylate cyclase 2D, retinal)
- GUCY2F (guanylate cyclase 2F, retinal)
- IFT140 (intraflagellar transport 140)
- IFT20 (intraflagellar transport 20)
- INHA (inhibin subunit alpha)
- IQCB1 (IQ motif containing B1)
- MAK (male germ cell associated kinase)
- MAP1B (microtubule associated protein 1B)
- MERTK (MER proto-oncogene, tyrosine kinase)
- MYO7A (myosin VIIA)
- MYRIP (myosin VIIA and Rab interacting protein)
- NAPEPLD (N-acyl phosphatidylethanolamine phospholipase D)
- OCRL (OCRL inositol polyphosphate-5-phosphatase)
- OPN1LW (opsin 1, long wave sensitive)
- OPN1MW2 (opsin 1, medium wave sensitive 2)
- OPN1SW (opsin 1, short wave sensitive)
- OPN5 (opsin 5)
- PCARE (photoreceptor cilium actin regulator)
- PCDH15 (protocadherin related 15)
- PCDHB8 (protocadherin beta 8)
- PDC (phosducin)
- PDE6A (phosphodiesterase 6A)
- PDE6B (phosphodiesterase 6B)
- PDE6G (phosphodiesterase 6G)
- PHLPP2 (PH domain and leucine rich repeat protein phosphatase 2)
- PPEF2 (protein phosphatase with EF-hand domain 2)
- PROM1 (prominin 1)
- PRPH2 (peripherin 2)
- PTGS1 (prostaglandin-endoperoxide synthase 1)
- PTPRK (protein tyrosine phosphatase receptor type K)
- RAB27A (RAB27A, member RAS oncogene family)
- RGS9 (regulator of G protein signaling 9)
- RGS9BP (regulator of G protein signaling 9 binding protein)
- RHO (rhodopsin)
- ROM1 (retinal outer segment membrane protein 1)
- RP1 (RP1 axonemal microtubule associated)
- RP1L1 (RP1 like 1)
- RPGR (retinitis pigmentosa GTPase regulator)
- SAG (S-antigen visual arrestin)
- SHANK2 (SH3 and multiple ankyrin repeat domains 2)
- SPTBN5 (spectrin beta, non-erythrocytic 5)
- TULP1 (TUB like protein 1)
- USH1C (USH1 protein network component harmonin)
- WDR19 (WD repeat domain 19)
